Organism: Caenorhabditis elegans
Source: Gene Ontology annotations
Aspect: biological process
Evidence codes: IBA biological aspect of ancestor

Genes annotated directly (1):
- hid-1 (Protein HID1): involved in, IBA

Further genes annotated to more specific terms (4):
ric-19, rund-1, tbc-8, cccp-1

GO term: secretory granule maturation
Steps required to transform an immature secretory vesicle into a mature secretory vesicle. Typically proceeds through homotypic membrane fusion and membrane remodeling.
Identifier: GO:0061792
Parent terms: is a secretory granule organization; is a anatomical structure maturation
Child terms with annotated genes: dense core granule maturation (4)
